microRNA set: GO0042921 glucocorticoid receptor signaling pathway
Species: Rattus norvegicus
Database: miEAA, miRWalk GO mature

microRNAs (2):
rno-miR-124-3p rno-miR-18a-5p
